# regulation of glucose metabolic process

Organism: Homo sapiens
Source: Harmonizome dataset GO Biological Process Annotations 2023
Set type: biological process
Association: gene-biological process associations from curated gene annotations
Measurement: association by literature curation

Any process that modulates the rate, frequency or extent of glucose metabolism. Glucose metabolic processes are the chemical reactions and pathways involving glucose, the aldohexose gluco-hexose. (Gene Ontology, GO_0010906)

Genes (29):
ADIPOQ, ADIPOR1, AKT1, AKT2, BCKDK, DGKQ, FBP1, FOXK1, FOXK2, GNB3, GNMT, GPLD1, IRS1, IRS2, MLYCD, OGT, PDK1, PDK2, PDK3, PDK4, PMAIP1, PRKN, RORA, RORC, SDHAF3,
SELENOS, SIRT1, SLC45A3, ZNF692

Link: http://amigo.geneontology.org/amigo/term/GO_0010906
